Organism: Candidozyma auris
Source: Gene Ontology annotations
Aspect: biological process
Evidence codes: IEA electronic annotation

Genes annotated directly (2):
- B9J08_003665: acts upstream of or within, IEA
- CJI97_003740: acts upstream of or within, IEA

GO term: purine ribonucleoside salvage
Any process which produces a purine nucleoside from derivatives of it, without de novo synthesis.
Identifier: GO:0006166
Parent terms: is a purine-containing compound salvage; is a nucleoside salvage; is a purine ribonucleoside biosynthetic process
